GO term: phospholipid scramblase activity
Species: Dictyostelium discoideum
Database: Gene Ontology annotations
Description: Catalysis of the movement of phospholipids from one membrane bilayer leaflet to the other, by an ATP-independent mechanism.
Identifier: GO:0017128
Parent terms: is a intramembrane lipid carrier activity
Aspect: molecular function
Evidence codes: IBA biological aspect of ancestor; IDA direct assay; IEA electronic annotation

Genes annotated directly (5):
- DDB_G0289915 (hypothetical protein): enables, IEA; IBA
- DDB_G0267752 (hypothetical protein): enables, IDA PMID:29444117; IBA
- vmp1 (TMEM49 family protein): enables, IBA
- DDB_G0293626 (DUF590 family protein): enables, IBA
- atg9 (autophagy protein 9): enables, IBA
